# developmental and epileptic encephalopathy, 70

Organism: Homo sapiens
Source: GenCC gene-disease validity submissions

Genes (1):
- PHACTR1 (phosphatase and actin regulator 1): strong (autosomal dominant, Ambry Genetics); strong (autosomal dominant, Labcorp Genetics (formerly Invitae)) PMID:23033978 PMID:28135719; strong (autosomal dominant, G2P) PMID:23033978 PMID:30256902; strong (autosomal dominant, PanelApp Australia) PMID:30256902

Identifier: MONDO:0032663
